Transcription factor: SATB2 (SATB homeobox 2)
Species: Homo sapiens
Database: ChEA3 tissue library, adipose
Content: genes co-expressed with the factor in samples of this tissue

Co-expressed genes (299):
MOCS3, KPNA6, ZNF543, DUSP19, ZNF773, KLHL42, FBXW8, TANGO6, ALG10, ZNF629, METTL15, ZSCAN5A, WRN, GANC, TTC5, CSNK1G1, PALB2, DNAI4, NMNAT1, NOP14, MFAP3, STAM, RNF2, RIC1, H2BP2,
DNAH14, TMF1, ZMYM4, MTAP, TIMM23B, XYLB, BICD1, KIAA1549L, RP11-1277A3.2, FAM86C1P, LRRC37A15P, EAF1, ZNF699, ZNF701, GUSBP2, TMEM231, PRIM2, EDRF1, ITPRIPL2, ZKSCAN7, CTD-2331H12.8, FAM216A, SLC9A7, FUT4, ARK2N,
ZNF790, DNMBP, ZNF573, FER1L5, FHAD1, ELOA, IFT38, AGAP1, CDYL2, HDX, CENPN, ZCCHC7, MED6, CCDC32, PRDM4, HAUS2, LONP2, ZNF468, RP11-177B4.1, ZNF785, AC093724.2, ZNF623, ACBD3, MAPKBP1, RP11-1415C14.4,
OR7E12P, ZNF816, ZRANB1, NOL10, ZNF605, ADSL, ZNF544, PRELID2, ANKRD18EP, PMM2, PRTG, MCPH1, HSPA14, SCN8A, BEND3P1, CSPG4P11, MGAT2, SRGAP3, GNB5, METTL21EP, EIF2AK3, XYLT1, RPL7L1, SMIM8, HEATR3,
SPIN4, DHX8, SENP8, RP11-27I1.4, CSNK2A1, ZNF805, PRR4, MEAK7, IQCC, EXO5, NFATC3, GPATCH2L, H3-7, RP11-98J23.2, ZNF876P, LINC00680, DUXAP9, SLC30A5, TAOK1, ZNF417, AC093642.5, LCORL, SORD, SORD2P, SPTY2D1,
STX6, KIF27, RPS11P6, SLC35B4, CCNF, RNF32, PUS7L, RXYLT1, H3C13, ZFP90, ZC3H10, PARG, ZNF549, AMMECR1L, ZNF614, PDPK2P, DFFB, SNAPC1, ZNF808, CWF19L1, PARGP1, RCN1, NAV3, ZNF765, EPG5,
CHFR, FER1L6, H2BP1, POLR3A, RP11-458D21.5, GLYATL1, NAV1, FSIP1, USP3, ZBTB3, FRG1HP, SRARP, DNAJC16, PKD2L2, IFT70A, TIRAP, PSPC1, CEP170, LSM11, MANEAL, NAV2, RP11-264F23.1, SLC25A51, GTF2IP12, CSPG4P10,
ZNF969P, MTERF1, CTB-75G16.1, LASP1NB, NBPF1, ARMH4, GNB4, EMC1, SPDYE1, PRICKLE2, DLEU1, EIF2S3, DCTN5, GOLM2, TMEM132B, LRP2BP, TTF2, DUSP18, ZNF283, AVL9, TANC2, GOLGA2P11, HECW1, ZNF256, AC007040.11,
ZBTB35, DHX57, BMS1P1, RIOX1, LINC03124, SFXN5, DIS3L2, EML6, AMZ1, BMS1, FRRS1L, RRN3P2, ZNF19, TMED7-TICAM2, ZNF586, ZNF525, NBPF3, SBF2, BRI3BP, TMEM161B, ZNF280C, NSUN3, RP11-43F13.1, NPM1P26, ZC3HAV1L,
TRIM32, SYNJ2BP-COX16, TBCCD1, SMURF1, BEND3P3, HEATR4, TCTN2, SPECC1L-ADORA2A, PELO, KRT8P46, BEND3, RP11-274B21.13, FAM86DP, BMS1P4, DET1, DFFA, PRPF18, HOXA6, RP11-849H4.2, DNM1P51, CSNK1A1, ZNF154, CTTNBP2NL, KCNC2, RPL13AP6,
ZNF649, ADAM21, ZNF101P2, RP11-15H20.8, YEATS2, CH17-478G19.2, TTC6, IQANK1, SVIL2P, SMIM31, ZHX3, RTL1, ZC3H12B, TRIM17, SCN1A, ACTG1P3, RP11-467J12.4, DNAL1, SRGAP2, LMLN, NUP37, KCTD21, ZNF555, USP46, TTC21B,
NT5C1B, PRDM10, RPL23AP53, TCP11L1, BRD3OS, ZNF611, POLR1HASP, FAM161B, KDM1A, SHISAL2A, ATP10D, CDC42EP3, STPG4, TMEM191C, ALG1L2, ZNF81, C3orf38, LRRC58, PDPK1, ZNF79, ZNF718, INSL6, FBXO22, RP11-507M3.1
